# mitochondrial protein processing (GO:0034982)

Organism: Caenorhabditis elegans
Source: WormEnrichr library Coexpression Predicted GO Biological Process 2018
Set type: genes predicted for the term from their co-expression with genes already linked to it

Genes (200):
let-754, srpa-72, Y45F10D.7, phb-1, rrp-1, tars-1, pph-5, AC3.5, abce-1, nsun-5, wah-1, sars-2, cogc-3, nsun-1, daf-31, ech-5, haf-3, gmps-1, Y37E11AM.3, map-2, prde-1, dpy-8, kat-1, gsy-1, set-27,
znfx-1, nuo-5, ddb-1, ctsa-2, gars-1, mrpl-47, skih-2, Y39B6A.34, cpr-8, mrps-15, hmgs-1, gldi-1, T16G12.1, mrpl-16, iars-1, rps-5, nol-6, tufm-1, algn-7, srf-3, Y54E2A.4, asg-2, Y48B6A.13, T22D1.3, smgl-1,
ctsa-4.1, mrpl-10, natb-1, elpc-1, abhd-3.2, psme-3, nol-14, Y116A8C.30, clk-1, F09E5.3, mrpl-13, dpy-5, amt-4, tufm-2, ddl-3, qns-1, F45G2.8, nuaf-3, hrg-7, tag-151, cra-1, rpsa-1, hsp-6, Y53G8AR.8, atad-3,
K05C4.5, coq-8, fars-3, cps-6, mppa-1, hmt-1, Y65B4A.8, ciao-1, F46B6.6, wars-1, mtss-1, nath-10, slc-36.2, coq-3, mrps-9, col-128, mcat-1, hsp-60, parn-1, C11D2.7, cpr-5, sqt-2, tomm-7, aat-6, haf-4,
fbf-2, mrpl-11, mac-1, cdkr-3, disl-2, lon-3, cox-10, mrpl-23, bckd-1B, nduf-9, K10C3.5, Y53C12B.1, sqt-1, png-1, mrpl-24, rpom-1, ndus-8, gop-1, haf-6, rbd-1, mars-1, C34C12.8, gfm-1, rha-2, C04H5.1,
eif-3.B, cri-3, dnj-21, atl-1, prmt-5, haf-9, timm-23, eif-3.K, ndab-1, acox-1.2, nsun-2, C32E8.9, mrps-12, tomm-40, dpyd-1, nrde-2, abtm-1, abcf-3, iars-2, C43E11.9, cox-15, F52C12.2, mrpl-41, mrps-21, pcp-3,
F55F8.3, lars-1, daf-9, rplp-1, phb-2, spl-1, mrps-18B, got-1.2, gtf-2H4, dhod-1, Y47D3A.21, vars-1, gcn-1, mrpl-2, toe-1, lars-2, Y54E10A.11, aars-1, rps-16, dis-3, pcp-4, pnpt-1, xpd-1, mrps-2, mtrf-1L,
cox-17, tin-44, popl-5, cogc-4, Y92H12BL.1, coq-5, coq-2, nduf-6, mppb-1, fln-1, umps-1, mrpl-39, puf-12, hpo-29, tin-10, hrg-4, ears-1, pcp-2, clpp-1, qars-1, fars-1, ubr-1, gas-1, ppgn-1, eelo-2
